Organism: Homo sapiens
Source: Harmonizome dataset HMDB Metabolites of Enzymes
Set type: metabolite
Association: protein-metabolite associations by manual literature curation
Measurement: association by literature curation

Genes (34):
APOA1 APOA4 APOA5 APOB APOC3 APOE CD36 CEL CES1 CETP CPT1A CPT1B CPT2 DGAT1 DGAT2 LIPA LIPC LIPE LIPF LIPG LPL MGLL MOGAT1 MOGAT2 MOGAT3
MTTP P4HB PLB1 PNLIP PNLIPRP1 PNLIPRP2 PNPLA3 PNPLA4 SLC27A1

Gene set: TG(24:0/18:4(6Z,9Z,12Z,15Z)/20:2n6)
Link: http://www.hmdb.ca/metabolites/HMDB47592
